Kinase: AKT1 (AKT serine/threonine kinase 1)
Organism: Homo sapiens
Source: KEA3, PhosD.All library
Content: substrates predicted by PhosD

Predicted substrates (2993):
A1CF, ABCA1, ABCA5, ABCB11, ABCB6, ABCC6, ABCD4, ABCF1, ABCF3, ABI1, ABI2, ABI3, ABL1, ABL2, ABLIM1, ACIN1, ACTN1, ACTN2, ACTN4, ACVR1, ACVR1B, ACVR2A, ACVRL1, ADAP1, ADAP2,
ADAR, ADARB1, ADNP, ADRA2A, ADRA2B, ADRB2, AEBP2, AFAP1, AFDN, AFG3L2, AGAP2, AHI1, AHNAK, AHR, AHRR, AHSA1, AIMP1, AIP, AIRE, AJUBA, AK9, AKAP1, AKAP13, AKAP17A, AKAP8,
AKT1, AKT2, AKT3, ALCAM, ALK, ALS2, ALX1, ALYREF, AMBRA1, AMFR, AMHR2, AMPH, ANAPC10, ANAPC2, ANAPC4, ANAPC5, ANAPC7, ANK1, ANK3, ANKFY1, ANKHD1, ANKIB1, ANKLE2, ANKRD13A, ANKRD13B,
ANKRD2, ANKRD26, ANKRD28, ANKRD44, ANKRD6, ANKS1A, ANKS1B, ANKZF1, ANLN, ANTXR1, AP1B1, AP1G1, AP1G2, AP2A1, AP2A2, AP2B1, AP3D1, APAF1, APBA3, APBB1, APBB1IP, APBB2, APBB3, APC, APC2,
APEX1, API5, APPBP2, APPL1, AR, ARAF, AREL1, ARF1, ARF3, ARF4, ARF5, ARF6, ARFGEF1, ARFGEF2, ARFIP2, ARHGAP1, ARHGAP12, ARHGAP15, ARHGAP17, ARHGAP21, ARHGAP23, ARHGAP24, ARHGAP25, ARHGAP26, ARHGAP27,
ARHGAP29, ARHGAP31, ARHGAP32, ARHGAP33, ARHGAP44, ARHGAP5, ARHGAP8, ARHGDIA, ARHGDIB, ARHGDIG, ARHGEF10L, ARHGEF11, ARHGEF15, ARHGEF16, ARHGEF19, ARHGEF2, ARHGEF25, ARHGEF4, ARHGEF5, ARHGEF6, ARHGEF7, ARID1A, ARID1B, ARID2, ARID4A,
ARID4B, ARIH1, ARIH2, ARK2C, ARL1, ARMC8, ARMCX2, ARMCX3, ARNT, ARPC1B, ARR3, ARRB1, ARRB2, ARRDC1, ASAP1, ASAP2, ASB10, ASB15, ASB16, ASB17, ASB2, ASB4, ASB6, ASB9, ASCC2,
ASH1L, ASPH, ASPM, ATAD2, ATAD3A, ATAT1, ATF2, ATF7, ATF7IP, ATG16L2, ATM, ATP5F1B, ATP6V1H, ATR, ATXN1, ATXN10, ATXN7, AURKA, AURKB, AURKC, AXL, AZGP1, BACE1, BACH1, BACH2,
BAG3, BAIAP2, BAIAP2L1, BARD1, BAZ1A, BAZ1B, BAZ2A, BCAR1, BCAR3, BCAS3, BCL10, BCL11A, BCL11B, BCL3, BCL6, BCOR, BCR, BDP1, BHLHE41, BIN1, BIRC2, BIRC3, BIRC6, BIRC7, BIRC8,
BLK, BLNK, BMAL1, BMI1, BMPR2, BMX, BOC, BPTF, BRAF, BRAP, BRAT1, BRCA1, BRCC3, BRD1, BRD10, BRD2, BRD3, BRD4, BRD7, BRD8, BRDT, BRF1, BRPF1, BRSK1, BRSK2,
BSG, BTBD1, BTBD2, BTBD9, BTK, BTRC, BUB1B, BUB3, BZW1, BZW2, C1R, CAB39, CABP1, CACNA1A, CACNA1C, CACNB2, CACYBP, CALML3, CALU, CAMK2A, CAMK2B, CAMK2D, CAMK2G, CAMKK1, CAMKK2,
CAMSAP3, CAND1, CAPN1, CAPN2, CAPNS1, CARD11, CARD8, CARD9, CARHSP1, CASK, CASP1, CASP10, CASP2, CASP3, CASP4, CASP6, CASP7, CASP8, CASP9, CBFA2T2, CBFA2T3, CBL, CBLB, CBLC, CBLL1,
CCAR1, CCKBR, CCM2, CCNA1, CCNA2, CCNB1, CCNB2, CCNB3, CCNC, CCND1, CCND2, CCND3, CCNE1, CCNG1, CCNG2, CCNH, CCNJ, CCNK, CCNT1, CCNT2, CCR3, CD19, CD2, CD22, CD28,
CD2AP, CD33, CD3D, CD3E, CD3G, CD4, CD79A, CD8A, CDC16, CDC20, CDC27, CDC40, CDC42, CDC42BPB, CDC42BPG, CDC5L, CDC6, CDC7, CDK1, CDK11A, CDK11B, CDK12, CDK13, CDK15, CDK16,
CDK17, CDK18, CDK2, CDK20, CDK3, CDK4, CDK5, CDK5R1, CDK6, CDK7, CDK8, CDK9, CDKL2, CDKL3, CDKN2A, CDKN2C, CDKN2D, CDON, CDX2, CEACAM1, CEBPZ, CELF1, CENPA, CENPB, CENPC,
CEP170, CEP43, CERT1, CETN1, CFLAR, CFTR, CHAF1B, CHD3, CHD4, CHD5, CHD7, CHEK1, CHEK2, CHERP, CHN1, CHN2, CHTOP, CHUK, CIAO1, CIB1, CIC, CILK1, CIP2A, CIRBP, CISH,
CIT, CIZ1, CKAP5, CLASP1, CLASP2, CLK1, CLK2, CLK3, CLOCK, CLPB, CLTC, CLTCL1, CMIP, CNKSR1, CNKSR2, CNN1, CNOT10, CNOT4, CNOT9, CNTN2, CNTN4, CNTNAP1, CNTNAP4, COP1, COPA,
COPB1, COPE, COPS2, COPS3, COPS4, COPS5, COPS6, COQ8A, CORO1A, CORO1C, CORO2A, CPEB4, CPNE1, CPSF4, CPSF6, CPSF7, CREBBP, CRELD1, CRELD2, CRIP2, CRK, CRKL, CRLF3, CRNKL1, CRX,
CRYAA, CRYAB, CSDE1, CSE1L, CSF1R, CSF2RA, CSF2RB, CSK, CSNK1A1, CSNK1D, CSNK1E, CSNK1G2, CSNK2A1, CSNK2A2, CSRP1, CSRP2, CSTF1, CSTF2, CSTF3, CTCF, CTCFL, CTDP1, CTNNB1, CTNNBL1, CTNND1,
CTNND2, CTR9, CTTN, CTTNBP2, CUBN, CUL1, CUL2, CUL3, CUL4A, CUL4B, CUL5, CUL7, CUX2, CXADR, CXCR4, CXXC1, CXXC5, CYB5R3, CYBB, CYLD, CYTH1, CYTH2, CYTH3, DAAM1, DAB1,
DAB2, DAB2IP, DAG1, DAPK1, DAPK3, DAPP1, DARS1, DAW1, DAXX, DAZAP1, DBF4, DBI, DBNL, DCAF1, DCAF10, DCAF11, DCAF12, DCAF4, DCAF4L1, DCAF6, DCAF7, DCAF8, DCBLD2, DCC, DCUN1D1,
DDB1, DDB2, DDR1, DEAF1, DEDD, DEDD2, DEF6, DEK, DENND3, DEPDC7, DEPTOR, DES, DGCR8, DGKA, DGKD, DGKZ, DHX15, DHX34, DHX8, DHX9, DIABLO, DIAPH1, DIAPH3, DICER1, DIDO1,
DIXDC1, DLC1, DLG1, DLG4, DLG5, DMAP1, DMD, DMPK, DMWD, DNAAF5, DNAH2, DNAJA1, DNAJA2, DNAJA3, DNAJB1, DNAJB11, DNAJB12, DNAJB4, DNAJB5, DNAJB7, DNAJB9, DNAJC1, DNAJC10, DNAJC11, DNAJC13,
DNAJC21, DNAJC5, DNAJC7, DNAJC8, DNAJC9, DNM1, DNM2, DNM3, DNMT1, DNMT3A, DNMT3B, DNMT3L, DOCK1, DOCK11, DOCK2, DOCK4, DOCK5, DOCK7, DOCK8, DOCK9, DOK1, DOK2, DOK4, DOK5, DOK6,
DPF2, DRAP1, DRD2, DRG1, DROSHA, DST, DTX1, DTX3, DUSP10, DUSP11, DUSP14, DUSP15, DUSP16, DUSP19, DUSP22, DUSP3, DUSP7, DUSP8, DUSP9, DVL1, DVL2, DVL3, DYNC1H1, DYNC1I1, DYNC1I2,
DYRK1A, DYRK1B, DYRK2, DZIP3, E2F1, E2F2, E2F3, E2F4, E2F5, E2F6, EBI3, ECT2, EDC3, EDC4, EDNRB, EEA1, EED, EEF2, EEF2K, EFCAB6, EFS, EFTUD2, EGFR, EGLN1, EGR1,
EHBP1, EHMT1, EHMT2, EIF1AX, EIF1AY, EIF2A, EIF2AK2, EIF2B5, EIF2S1, EIF3A, EIF3B, EIF3C, EIF3E, EIF3F, EIF3G, EIF3H, EIF3I, EIF4B, EIF4G1, EIF4G3, EIF5, EIF5A, EIF5A2, EIF5B, EIPR1,
ELAVL1, ELAVL2, ELAVL3, ELF1, ELF5, ELK1, ELK3, ELK4, ELMO1, ELOC, ELP2, EMB, ENAH, ENOX1, ENOX2, EP300, EP400, EPAS1, EPB41, EPB41L1, EPB41L2, EPB41L3, EPB41L4A, EPB41L5, EPHA2,
EPHA7, EPHA8, EPHB1, EPHB2, EPM2A, EPOR, EPS15, EPS8, EPS8L2, EPS8L3, ERBB2, ERBB3, ERBB4, ERBIN, ERCC6L, ERG, ERLIN2, ERN1, ESR1, ESR2, ESRP1, ESRRA, ESRRB, ESRRG, ESYT1,
ETS1, ETS2, ETV5, ETV6, EVI5L, EVL, EWSR1, EXOC8, EXOSC1, EYA1, EYA3, EZH1, EZH2, EZR, F13A1, F3, F5, F7, F8A1, FADD, FAF2, FAM13B, FANCL, FAS, FBLIM1,
FBXO17, FBXO2, FBXO42, FBXO44, FBXO6, FBXW11, FBXW2, FBXW4, FBXW5, FBXW7, FBXW8, FBXW9, FCGR1A, FCGR2B, FCGR2C, FCHSD2, FEM1B, FER, FERMT2, FES, FGD1, FGFR1, FGFR2, FGFR4, FGR,
FHL1, FHL2, FHL3, FHOD1, FHOD3, FICD, FIP1L1, FIS1, FKBP14, FKBP4, FKBP5, FKBP8, FKBPL, FLG, FLG2, FLI1, FLNA, FLNB, FLNC, FLOT1, FLT1, FLT3, FMNL1, FMR1, FN1,
FNBP1, FNBP4, FOXA1, FOXC1, FOXF2, FOXG1, FOXH1, FOXI1, FOXJ1, FOXL2, FOXN3, FOXO1, FOXO3, FOXO4, FOXP1, FOXS1, FRK, FRMD4A, FRS2, FSHR, FUBP1, FUBP3, FURIN, FUS, FXR1,
FXR2, FYB1, FYCO1, FYN, G3BP1, G3BP2, GAB1, GAB2, GABPA, GADD45A, GADD45G, GAK, GAPVD1, GAS7, GATA1, GATA2, GATA3, GATA4, GATA5, GATA6, GATAD1, GATAD2A, GATAD2B, GCA, GCN1,
GEMIN5, GFI1, GFM1, GHR, GID8, GIPC1, GIT1, GIT2, GLB1, GLI2, GLI3, GLIS2, GMEB1, GMEB2, GNB1, GNB2, GNB3, GNB4, GNB5, GNL2, GNL3, GNL3L, GOPC, GORASP2, GPATCH1,
GPATCH8, GPKOW, GPN1, GPR161, GPR183, GPR37, GPRASP1, GPRASP2, GPS1, GRAP, GRAP2, GRB10, GRB14, GRB2, GRB7, GRIP1, GRK2, GRK5, GRK6, GRWD1, GSK3A, GSK3B, GTF2B, GTF2E1, GTF2E2,
GTF2F1, GTF2F2, GTF2H1, GTF2H2, GTF3C2, GTF3C3, GTPBP4, GULP1, GUSB, GZF1, GZMA, GZMB, GZMK, H1-0, H1-1, H1-10, H1-2, H1-3, H1-4, H1-5, H1-6, H2AC11, H2AC12, H2AC18, H2AC20,
H2AC21, H2AC4, H2AJ, H2AX, H2AZ1, H2AZ2, H2BC10, H2BC18, H2BC21, H2BC26, H2BC3, H2BC5, H3-3A, H3-4, H3-5, H3C1, H3C13, H4C16, H4C7, HACD3, HACE1, HAND1, HAND2, HAT1, HBP1,
HCFC1, HCFC2, HCK, HCLS1, HDAC6, HDLBP, HEATR1, HEATR3, HECTD3, HECW2, HELZ2, HERC1, HERC2, HES1, HES6, HESX1, HGS, HHEX, HIC1, HIF1A, HINFP, HIP1, HIPK1, HIPK2, HIPK3,
HIPK4, HIRA, HIRIP3, HIVEP2, HLA-A, HLA-B, HLA-C, HLA-DMB, HLA-DRB1, HLTF, HLX, HMG20A, HMG20B, HMGB1, HMGB2, HMOX1, HMOX2, HNF1A, HNF1B, HNF4A, HNRNPA0, HNRNPA1, HNRNPA1L2, HNRNPA2B1, HNRNPA3,
HNRNPAB, HNRNPC, HNRNPCL1, HNRNPD, HNRNPDL, HNRNPF, HNRNPH1, HNRNPH2, HNRNPH3, HNRNPK, HNRNPL, HNRNPLL, HNRNPM, HNRNPR, HNRNPU, HNRNPUL1, HNRNPUL2, HOMER1, HOMER2, HOMER3, HOXA10, HOXA11, HOXA5, HOXB1, HOXB2,
HOXB3, HOXB4, HOXB6, HOXB7, HOXB9, HOXC10, HOXC11, HOXC4, HOXD10, HOXD4, HP, HP1BP3, HPCAL1, HRAS, HRNR, HSF1, HSF4, HSFX1, HSH2D, HSPB1, HSPB2, HSPB8, HTATSF1, HTR1D, HTR2A,
HTRA1, HTRA2, HTT, HUWE1, IBTK, ICAM1, ID4, IFI16, IFIH1, IFIT1, IFIT2, IFIT3, IFIT5, IFNAR1, IFNAR2, IFNGR1, IFNGR2, IFRD1, IGF1R, IGF2BP1, IGF2BP2, IGF2BP3, IGFBP3, IGLL5, IGSF21,
IGSF8, IKBKB, IKBKE, IKZF1, IL16, IL1RAP, IL27RA, IL2RB, IL2RG, IL3RA, IL4R, IL6R, IL6ST, IL7R, ILF2, ILF3, ILK, INF2, ING1, ING2, ING4, ING5, INPP5A, INPP5D, INPPL1,
INSR, INTS6, INVS, IPO11, IPO13, IPO4, IPO5, IPO7, IPO8, IPO9, IQGAP1, IQGAP2, IQGAP3, IRAK1, IRF1, IRF2, IRF3, IRF4, IRF5, IRF7, IRF8, IRF9, IRS1, IRS2, IRS4,
IRX4, ISL1, ITCH, ITGB1, ITGB1BP2, ITGB2, ITGB3, ITGB4, ITGB5, ITGB6, ITGB7, ITIH2, ITIH3, ITIH5, ITK, ITPR1, ITPR2, ITPR3, ITSN1, ITSN2, IVNS1ABP, JADE1, JAK1, JAK2, JAK3,
JAM2, JUP, KALRN, KANK1, KANK2, KARS1, KAT2A, KAT2B, KAT5, KAT6A, KAT7, KAT8, KCMF1, KCNA2, KCND2, KCNH2, KCNJ12, KCNJ2, KCNJ3, KCNJ4, KCNJ5, KCNJ9, KCNQ1, KCTD1, KCTD10,
KCTD13, KCTD15, KCTD18, KCTD3, KCTD5, KCTD7, KCTD9, KDM1A, KDM2A, KDM2B, KDM4A, KDM4B, KDM4C, KDM5A, KDM5B, KDM5C, KDM6A, KDM6B, KDR, KEAP1, KHDRBS1, KHDRBS2, KHDRBS3, KHSRP, KIF1A,
KIF1C, KIFAP3, KIFBP, KIR2DS1, KIT, KLC1, KLC2, KLC3, KLC4, KLF1, KLF11, KLF13, KLF16, KLF2, KLF4, KLF5, KLF6, KLF8, KLF9, KLHDC2, KLHL12, KLHL13, KLHL15, KLHL18, KLHL2,
KLHL20, KLHL22, KLHL24, KLHL26, KLHL3, KLHL42, KLHL8, KLHL9, KLK2, KLK3, KMT2A, KMT2B, KMT2D, KMT2E, KMT5A, KPNA1, KPNA2, KPNA3, KPNA4, KPNA6, KPNB1, KRAS, KRIT1, KRR1, KSR1,
KSR2, L1CAM, L3MBTL1, L3MBTL3, LARP1, LARP4, LARP7, LASP1, LATS1, LATS2, LBR, LCK, LCOR, LCP1, LCP2, LEF1, LEMD3, LGALS3BP, LGR4, LIFR, LIG1, LIG3, LIG4, LIMA1, LIMD1,
LIMK1, LIMS1, LIN28A, LIN28B, LIN7C, LINGO1, LMNA, LMNB1, LMO4, LMO7, LONP1, LONRF1, LONRF3, LPAR2, LPXN, LRCH1, LRCH3, LRIG1, LRP1, LRP2, LRPPRC, LRRK1, LRRK2, LRRN4CL, LRSAM1,
LSM14A, LTB4R2, LTK, LTN1, LYL1, LYN, LYST, LZTR1, MACF1, MACROH2A1, MACROH2A2, MAGI1, MAGI2, MAGI3, MAK, MALT1, MAP2K1, MAP2K2, MAP2K3, MAP2K4, MAP2K5, MAP2K6, MAP2K7, MAP3K1, MAP3K10,
MAP3K11, MAP3K12, MAP3K14, MAP3K2, MAP3K20, MAP3K3, MAP3K4, MAP3K5, MAP3K6, MAP3K7, MAP3K8, MAP4K1, MAP4K2, MAPK1, MAPK10, MAPK11, MAPK12, MAPK13, MAPK14, MAPK15, MAPK3, MAPK4, MAPK6, MAPK7, MAPK8,
MAPK8IP1, MAPK8IP2, MAPK8IP3, MAPK9, MAPKAPK2, MAPKAPK3, MAPKAPK5, MAPKBP1, MAPRE1, MAPRE2, MARCHF2, MARK1, MARK2, MARK3, MARK4, MASP1, MAST1, MAST2, MAST3, MASTL, MATK, MATN2, MATR3, MAX, MAZ,
MBD1, MBNL1, MBNL2, MC4R, MCAM, MCF2L, MCM2, MCM3AP, MCM4, MCM6, MCM7, MCPH1, MCRS1, MDC1, MDM4, MDN1, MECOM, MED16, MEF2A, MEF2C, MEF2D, MEIS1, MEIS2, MEOX1, MET,
METAP2, MEX3B, MGRN1, MICAL1, MIDEAS, MIER1, MINK1, MIS18BP1, MITF, MKI67, MKNK2, MKRN1, MKRN2, MKRN3, MLLT10, MLST8, MLX, MLXIP, MLXIPL, MMS19, MN1, MNAT1, MNDA, MNMIP1, MNT,
MOK, MON2, MPDZ, MPHOSPH8, MPP1, MPP3, MPRIP, MPZ, MRAS, MRPL44, MRPS17, MRTFA, MSI2, MSL2, MSN, MST1, MST1R, MSX1, MSX2, MTA1, MTA2, MTA3, MTF1, MTF2, MTMR4,
MTNR1A, MTOR, MUL1, MXD1, MXD4, MYB, MYBBP1A, MYBL1, MYBL2, MYBPC2, MYC, MYCBP2, MYCL, MYCN, MYD88, MYEF2, MYF6, MYL11, MYL12A, MYL12B, MYL3, MYL6, MYL6B, MYL9, MYLK,
MYLK2, MYO18A, MYO1E, MYO7A, MYOCD, MYOD1, MYOF, MYOG, MYOT, N4BP2, NAA10, NAA25, NABP2, NACC2, NAIP, NAPA, NAPB, NAPSA, NARS1, NASP, NAT10, NAV1, NBEA, NBEAL2, NBN,
NBR1, NCAM1, NCAPD2, NCAPG2, NCBP1, NCBP2, NCBP3, NCCRP1, NCF2, NCF4, NCK1, NCK2, NCKIPSD, NCOA1, NCOA2, NCOA3, NCOR1, NCOR2, NEB, NEBL, NECAB2, NEDD1, NEDD4, NEDD4L, NEDD9,
NEFL, NEFM, NEK1, NEK2, NEK6, NEK9, NELFE, NEO1, NEUROG1, NF1, NF2, NFAT5, NFATC1, NFATC2, NFATC3, NFATC4, NFIC, NFIX, NFKB1, NFKB2, NFKBIA, NFKBIB, NFKBIE, NFX1, NFYB,
NFYC, NGEF, NGFR, NGLY1, NHEJ1, NHERF1, NHERF2, NHP2, NIN, NINL, NKRF, NKX2-1, NKX2-5, NKX3-1, NLK, NLRP1, NLRP10, NLRP2, NLRP4, NMI, NMT1, NOC2L, NOC4L, NOD1, NOD2,
NOL3, NOLC1, NOMO1, NOMO2, NONO, NOS1, NOS2, NOS3, NOSIP, NOSTRIN, NOTCH1, NOTCH2, NOTCH3, NOTCH4, NOXA1, NPAS2, NPAT, NPC2, NPHP1, NPHP3, NPLOC4, NR0B1, NR0B2, NR1D1, NR1D2,
NR1H2, NR1H3, NR1H4, NR1I2, NR1I3, NR2C1, NR2C2, NR2E1, NR2E3, NR2F1, NR2F2, NR2F6, NR3C1, NR3C2, NR4A1, NR4A2, NR5A1, NR5A2, NR6A1, NRAS, NRBP1, NRG1, NRIP2, NRP1, NSD1,
NSD2, NSD3, NSF, NSFL1C, NTRK1, NTRK2, NTRK3, NUB1, NUCB2, NUCLEOLIN, NUDCD3, NUFIP1, NUMB, NUMBL, NUP133, NUP153, NUP155, NUP214, NUP37, NUP43, NUP50, NXF1, NXPE4, OCRL, OGA,
OGT, OLA1, ONECUT1, OPCML, OPHN1, OPRM1, ORC1, OSBP, OSBP2, OSTF1, OTUB1, OTUD1, OTUD4, OTUD5, OTUD7B, OTX2, OXSR1, P3H4, P4HA1, PA2G4, PABPC1, PABPC4, PABPN1, PACSIN1, PAFAH1B1,
PAIP1, PAK1, PAK2, PAK3, PAK4, PAK5, PAK6, PALB2, PALS1, PAN2, PARD3, PARD3B, PARD6A, PARD6B, PARD6G, PARN, PARP1, PARP10, PARP4, PASK, PATJ, PATZ1, PAX2, PAX3, PAX5,
PAX6, PAX8, PAXIP1, PBK, PBRM1, PBX1, PBX2, PCBP1, PCBP2, PCGF2, PCGF3, PCGF5, PCGF6, PCSK1, PDCD11, PDCD2, PDCD4, PDCD6, PDE1A, PDE3A, PDE3B, PDE4B, PDE4D, PDE7B, PDGFRA,
PDGFRB, PDHB, PDLIM1, PDLIM3, PDLIM5, PDLIM7, PDPK1, PDS5A, PDZK1, PEA15, PECAM1, PEG3, PER1, PER3, PEX5, PEX5L, PEX6, PFKFB1, PFKFB2, PFKFB3, PFKFB4, PGC, PGR, PHB1, PHB2,
PHC1, PHC2, PHC3, PHF1, PHF12, PHF14, PHF20, PHF20L1, PHF3, PHF6, PHF8, PHIP, PHKG2, PHLDA1, PHLDA3, PHLDB2, PHLPP1, PHLPP2, PHOX2A, PHYHIP, PI4K2A, PI4K2B, PIAS1, PIAS2, PIAS3,
PIAS4, PICK1, PIK3AP1, PIK3C2A, PIK3C2B, PIK3CA, PIK3CB, PIK3CG, PIK3R1, PIK3R2, PIK3R3, PILRB, PIM1, PIM2, PIN1, PINX1, PIP4K2A, PIP4K2B, PIP4K2C, PIP5K1C, PITPNA, PJA1, PKMYT1, PKN1, PKN2,
PKP1, PKP2, PLA2G4A, PLAA, PLAG1, PLAGL1, PLAU, PLCB1, PLCB2, PLCG1, PLCG2, PLCH1, PLD1, PLD2, PLEC, PLEKHA5, PLEKHB1, PLEKHG2, PLEKHJ1, PLEKHO1, PLG, PLK1, PLRG1, PLXNA1, PLXNB1,
PLXNB2, PLXNB3, PLXND1, PML, PMS1, PNKP, PNO1, POGZ, POLL, POLR2G, POLR2H, POR, POT1, POTEE, POU1F1, POU2F1, POU2F2, POU3F2, POU4F2, POU5F1, PPARA, PPARD, PPARG, PPARGC1A, PPFIA4,
PPFIBP1, PPID, PPIE, PPP1R10, PPP1R12A, PPP1R12B, PPP1R12C, PPP1R13B, PPP1R13L, PPP1R8, PPP1R9B, PPP2R1A, PPP2R1B, PPP2R2A, PPP2R2B, PPP2R3A, PPP2R5A, PPP2R5C, PPP2R5D, PPP2R5E, PPP3R1, PPP5C, PQBP1, PRAM1, PRDM1,
PRDM14, PRDM16, PRDM2, PRDM4, PRDM6, PREX1, PREX2, PRKAA1, PRKAA2, PRKACA, PRKACB, PRKACG, PRKAR1A, PRKAR1B, PRKAR2A, PRKAR2B, PRKCA, PRKCB, PRKCD, PRKCE, PRKCG, PRKCH, PRKCI, PRKCQ, PRKCZ,
PRKD1, PRKD2, PRKD3, PRKDC, PRKG1, PRKRA, PRMT2, PRMT3, PROP1, PROX1, PRP4K, PRPF19, PRPF4, PRPF40A, PRPF6, PRPF8, PRPH, PRTN3, PSMC1, PSMC2, PSMC3, PSMC3IP, PSMC4, PSMC5, PSMC6,
PSMD1, PSMD10, PSMD11, PSMD12, PSMD14, PSMD2, PSMD3, PSMD4, PSMD5, PSMD6, PSMD7, PSMD9, PSPC1, PSTPIP1, PTAFR, PTBP1, PTBP2, PTBP3, PTCRA, PTEN, PTGES3, PTK2, PTK2B, PTK6, PTK7,
PTP4A3, PTPN1, PTPN11, PTPN12, PTPN13, PTPN14, PTPN18, PTPN2, PTPN21, PTPN22, PTPN23, PTPN3, PTPN6, PTPN7, PTPN9, PTPRA, PTPRB, PTPRF, PTPRG, PTPRJ, PTPRK, PTPRM, PTPRN2, PTPRO, PTPRS,
PTPRU, PTPRZ1, PUF60, PUM1, PUM2, PVR, PWP1, PXN, PYCARD, PYGO1, PYGO2, QKI, QRFPR, RAB10, RAB11A, RAB11B, RAB11FIP5, RAB14, RAB15, RAB18, RAB27A, RAB27B, RAB38, RAB3A, RAB3D,
RAB5A, RAB5C, RAB7A, RAB8A, RAB8B, RABEPK, RABGAP1, RABGEF1, RAC1, RAC2, RAC3, RACK1, RAD17, RAD18, RAD23A, RAD23B, RAD51, RAD51B, RADIL, RAE1, RAF1, RAG1, RAI1, RAI14, RALA,
RALBP1, RALGPS2, RALY, RAN, RANBP1, RANBP10, RANBP2, RANBP3, RANBP9, RANGAP1, RAP1A, RAP1B, RAP1GAP, RAP1GAP2, RAP1GDS1, RAP2A, RAP2C, RAPGEF2, RAPGEF3, RAPGEF4, RAPH1, RARA, RARB, RARG, RASA1,
RASAL3, RASD2, RASGRF1, RASGRP3, RASL12, RASSF1, RASSF2, RASSF3, RASSF4, RASSF5, RASSF6, RB1, RBAK, RBBP4, RBBP5, RBBP6, RBBP7, RBCK1, RBFOX1, RBFOX2, RBL1, RBL2, RBM10, RBM12, RBM14,
RBM15, RBM15B, RBM17, RBM23, RBM25, RBM26, RBM28, RBM3, RBM33, RBM39, RBM4, RBM41, RBM42, RBM48, RBM5, RBM7, RBM8A, RBMX, RBMXL2, RBMY1F, RBPJ, RBPMS, RBSN, RBX1, RCHY1,
RCN1, RCN2, RCN3, RCOR1, RCVRN, RDX, REL, RELA, RELB, RELCH, REM1, REPIN1, REPS2, RERE, REST, RET, REV1, RFC1, RFC2, RFC3, RFC4, RFC5, RFX4, RFXANK, RGS12,
RGS14, RGS3, RGS6, RGS7, RGS9, RHBDL3, RHEB, RHEBL1, RHO, RHOA, RHOBTB1, RHOC, RHOG, RHOH, RHOQ, RHOU, RHOXF2, RICTOR, RIF1, RIGI, RIN1, RIN2, RIN3, RING1, RIOK1,
RIOK2, RIPK1, RIPK2, RIPK3, RIPOR2, RIT1, RIT2, RLIM, RMDN3, RMND5B, RNASEL, RND3, RNF103, RNF11, RNF111, RNF113A, RNF114, RNF115, RNF126, RNF138, RNF14, RNF146, RNF149, RNF168, RNF19A,
RNF2, RNF20, RNF213, RNF31, RNF32, RNF40, RNF41, RNF5, RNF6, RNF7, RNF8, RNGTT, RNPS1, ROBO2, ROBO4, ROCK1, ROCK2, ROR1, RORA, ROS1, RPA1, RPA2, RPA3, RPA4, RPAP3,
RPGRIP1, RPH3AL, RPL23A, RPL30, RPL7A, RPL8, RPS11, RPS12, RPS2, RPS23, RPS24, RPS28, RPS3, RPS6KA1, RPS6KA2, RPS6KA3, RPS6KA5, RPS6KA6, RPS6KB1, RPS6KB2, RPS6KC1, RPTOR, RRAD, RRAS, RRAS2,
RREB1, RRP12, RRP9, RSF1, RTKN, RTKN2, RUFY1, RUFY2, RUNX1, RUNX1T1, RUNX2, RUNX3, RUSC2, RUVBL1, RUVBL2, RXRA, RXRB, RXRG, RYBP, RYK, RYR1, RYR2, RYR3, S100A10, S100A11,
S100A4, S100A6, S100A7, S100A8, S100A9, S100P, S1PR1, SAAL1, SAFB, SAFB2, SALL1, SAMD4B, SAMHD1, SAMSN1, SAR1A, SARNP, SART3, SASH1, SATB1, SAV1, SBK1, SCAF11, SCMH1, SCML2, SCN5A,
SCN8A, SCX, SCYL2, SDCBP, SDF4, SDK2, SEC13, SEC31B, SEH1L, SEL1L, SELENBP1, SEMA4G, SETD1B, SETD2, SETD6, SETD7, SETDB1, SETMAR, SF1, SF3A2, SF3A3, SF3B1, SF3B2, SF3B3, SF3B4,
SF3B6, SFMBT1, SFN, SFPQ, SGK1, SGK3, SGMS1, SGSM2, SGSM3, SGTA, SH2B1, SH2B2, SH2B3, SH2D1A, SH2D1B, SH2D2A, SH2D3A, SH2D3C, SH2D4A, SH3BP1, SH3BP2, SH3BP4, SH3GL1, SH3GL2, SH3GL3,
SH3GLB1, SH3GLB2, SH3KBP1, SH3PXD2A, SH3RF1, SH3RF2, SH3RF3, SH3YL1, SHANK2, SHANK3, SHARPIN, SHB, SHC1, SHC2, SHC3, SHC4, SHE, SHKBP1, SHOX, SIGLEC10, SIK1, SIK2, SIM2, SIPA1L3, SIX3,
SIX5, SKI, SKIC8, SKIL, SKP1, SLA, SLA2, SLAMF1, SLC25A12, SLC25A13, SLC30A9, SLC4A1AP, SLC6A4, SLIRP, SLMAP, SLTM, SLX4, SMAD1, SMAD2, SMAD3, SMAD4, SMAD5, SMAD6, SMAD7, SMAD9,
SMARCA1, SMARCA2, SMARCA4, SMARCA5, SMARCAD1, SMARCC1, SMARCC2, SMARCD1, SMARCD2, SMARCD3, SMARCE1, SMG6, SMN1, SMPD3, SMTN, SMU1, SMURF1, SMURF2, SMYD2, SMYD3, SNAI1, SNAI2, SNAP23, SNAP25, SNCAIP,
SND1, SNIP1, SNRNP200, SNRNP35, SNRNP40, SNRNP70, SNRPA, SNRPB2, SNU13, SNX18, SNX9, SOCS1, SOCS2, SOCS6, SOCS7, SORBS1, SORBS2, SORBS3, SORL1, SOS1, SOS2, SOX10, SOX17, SOX18, SOX2,
SOX30, SOX4, SOX6, SOX8, SOX9, SP1, SP100, SP2, SP3, SP4, SPAG9, SPARCL1, SPAST, SPATS2L, SPDEF, SPECC1, SPEN, SPI1, SPIB, SPOP, SPTA1, SPTAN1, SPTB, SPTBN1, SPTBN4,
SQSTM1, SRC, SREBF1, SREBF2, SREK1, SRF, SRGAP1, SRGAP2, SRGAP3, SRI, SRP72, SRPK1, SRPK2, SRPK3, SRSF1, SRSF10, SRSF11, SRSF12, SRSF2, SRSF3, SRSF4, SRSF5, SRSF6, SRSF7, SRSF8,
SRSF9, SSB, SSBP1, SSBP2, SSBP3, SSRP1, ST13, STAB2, STAC, STAC2, STAG2, STAM2, STAMBP, STAMBPL1, STAP1, STAP2, STAT1, STAT2, STAT3, STAT4, STAT5A, STAT5B, STAT6, STAU1, STAU2,
STIP1, STK11, STK25, STK26, STK3, STK36, STK38, STK39, STK4, STK40, STOM, STRADB, STRAP, STRBP, STRN, STRN3, STRN4, STUB1, STX1A, STX5, STYK1, STYX, SUGP1, SUGP2, SUGT1,
SUPT3H, SUPT6H, SUV39H1, SUV39H2, SUZ12, SVEP1, SYK, SYMPK, SYNCRIP, SYNE1, SYNJ2, SYNJ2BP, SYNPO2, SYT1, SYTL2, SYVN1, TAB2, TAB3, TAF1, TAF11, TAF15, TAF2, TAF4, TAF6, TAF6L,
TAF7L, TAF9, TAF9B, TAGLN, TAGLN2, TAL1, TAOK1, TAP1, TARBP1, TARBP2, TARDBP, TAX1BP1, TAX1BP3, TBC1D10B, TBC1D4, TBC1D5, TBC1D7, TBC1D9B, TBK1, TBL1X, TBL1XR1, TBL2, TBP, TBX21, TBX5,
TBXA2R, TCERG1, TCF12, TCF20, TCF25, TCF3, TCF4, TCF7, TCF7L1, TCF7L2, TCFL5, TCOF1, TDP2, TDRD1, TEAD1, TEAD2, TEAD3, TEAD4, TEC, TEK, TEP1, TERF1, TERF2IP, TERT, TES,
TEX10, TFAP4, TFCP2, TFDP1, TFE3, TFEC, TFIP11, TGFB1I1, TGFBR1, TGFBR2, TGIF1, TGIF2, TGM1, TGM2, THADA, THOC1, THOC3, THOC6, THRA, THRB, THY1, TIA1, TIAL1, TIAM1, TJP1,
TJP2, TKT, TLE1, TLE3, TLE4, TLK1, TLN1, TMPRSS13, TMPRSS3, TNC, TNFAIP1, TNFAIP3, TNFRSF10A, TNFRSF10B, TNFRSF1A, TNIK, TNK1, TNK2, TNPO1, TNPO2, TNPO3, TNRC6A, TNRC6B, TNS1, TNS2,
TNS3, TNS4, TOGARAM1, TOLLIP, TOMM34, TOMM70, TONSL, TOPBP1, TOPORS, TOR4A, TOX4, TP53, TP53BP1, TP53BP2, TP63, TP73, TPCN1, TPCN2, TPPP, TPTE2, TRA2A, TRA2B, TRADD, TRAF2, TRAF3,
TRAF4, TRAF5, TRAF6, TRAFD1, TRAIP, TRERF1, TRIB1, TRIB3, TRIM13, TRIM15, TRIM21, TRIM24, TRIM25, TRIM27, TRIM28, TRIM32, TRIM33, TRIM38, TRIM40, TRIM41, TRIM46, TRIM5, TRIM54, TRIM55, TRIM59,
TRIM62, TRIM63, TRIM68, TRIM72, TRIM74, TRIM8, TRIO, TRIOBP, TRIP10, TRIP12, TRIP6, TRPC3, TRPM7, TRPV1, TRRAP, TSC2, TSFM, TSHR, TSHZ3, TSN, TSNAX, TSSK6, TTBK2, TTC14, TTC27,
TTC3, TTC4, TTC5, TTF1, TTI1, TTI2, TTK, TTN, TUT1, TWIST1, TWIST2, TYK2, U2AF1, U2AF2, U2SURP, UBAC1, UBAP2L, UBASH3A, UBASH3B, UBE2K, UBE4A, UBE4B, UBQLN1, UBQLN2, UBQLN4,
UBR1, UBR2, UBR7, UBTF, UBXN1, UBXN7, UHRF1, UHRF2, ULK1, UNC13D, UNC45A, UNC45B, UNK, UNKL, UPF2, UPF3A, USF1, USF2, USH2A, USP1, USP10, USP11, USP12, USP13, USP14,
USP15, USP19, USP2, USP20, USP21, USP24, USP26, USP28, USP32, USP33, USP36, USP38, USP39, USP4, USP45, USP49, USP5, USP54, USP6, USP7, USP8, USP9X, UTP18, UTP20, VAC14,
VASP, VAV1, VAV2, VAV3, VCAM1, VCP, VCPIP1, VDR, VIM, VPS11, VPS13D, VRK1, VRK2, VSIR, VSNL1, VSTM2L, VWF, WAC, WAPL, WAS, WASL, WBP4, WDCP, WDFY3, WDR1,
WDR12, WDR17, WDR18, WDR26, WDR33, WDR36, WDR43, WDR44, WDR48, WDR5, WDR55, WDR59, WDR6, WDR62, WDR70, WDR77, WDR82, WDR83, WDR91, WEE1, WIPI1, WIPI2, WNK1, WNK4, WRAP73,
WRNIP1, WSB2, WT1, WTIP, WWC1, WWC2, WWOX, WWP1, WWP2, WWTR1, XAB2, XIAP, XPA, XPO1, XPO4, XPO5, XPO6, XPO7, XPOT, XRCC1, XRCC4, XRCC5, XRCC6, YAF2, YAP1,
YARS1, YBX1, YBX2, YBX3, YES1, YME1L1, YOD1, YWHAB, YWHAE, YWHAG, YWHAH, YWHAQ, YWHAZ, YY1, ZAP70, ZBTB1, ZBTB14, ZBTB16, ZBTB17, ZBTB18, ZBTB2, ZBTB20, ZBTB25, ZBTB3, ZBTB32,
ZBTB33, ZBTB48, ZBTB6, ZBTB7A, ZBTB7B, ZBTB9, ZC3H10, ZC3H11A, ZC3H13, ZC3H15, ZC3H4, ZC3H7A, ZC3H7B, ZC3H8, ZC3HAV1, ZCCHC14, ZDHHC17, ZEB1, ZEB2, ZFC3H1, ZFP36L1, ZFP57, ZFPM1, ZFPM2, ZFR,
ZFYVE16, ZFYVE19, ZFYVE9, ZHX1, ZHX2, ZHX3, ZMAT2, ZMAT4, ZMIZ1, ZMYND11, ZMYND8, ZNF106, ZNF133, ZNF135, ZNF148, ZNF219, ZNF223, ZNF227, ZNF239, ZNF24, ZNF276, ZNF280C, ZNF280D, ZNF30, ZNF318,
ZNF326, ZNF329, ZNF331, ZNF33B, ZNF346, ZNF350, ZNF366, ZNF384, ZNF385B, ZNF398, ZNF407, ZNF423, ZNF451, ZNF483, ZNF496, ZNF512B, ZNF521, ZNF579, ZNF609, ZNF622, ZNF638, ZNF652, ZNF655, ZNF675, ZNF687,
ZNF689, ZNF740, ZNF746, ZNF76, ZNF787, ZNF8, ZNF804A, ZNF827, ZNF83, ZNF839, ZNF91, ZNF92, ZRANB2, ZRSR2, ZSCAN21, ZYG11B, ZYX, ZZZ3
